Organism: Homo sapiens
Source: Enrichr library lncHUB lncRNA Co-Expression
Set type: genes whose expression correlates most with the named gene across public RNA-seq samples
Resource: https://amp.pharm.mssm.edu/lnchub/

Genes (100):
- ACACA (acetyl-CoA carboxylase alpha)
- ADRB1 (adrenoceptor beta 1)
- AGER (advanced glycosylation end-product specific receptor)
- AKAP1 (A-kinase anchoring protein 1)
- ANKRD40CL (ANKRD40 C-terminal like)
- ARFGEF3 (ARFGEF family member 3)
- ARHGEF38 (Rho guanine nucleotide exchange factor 38)
- ATP2C2 (ATPase secretory pathway Ca2+ transporting 2)
- ATP8B1 (ATPase phospholipid transporting 8B1)
- BTNL3 (butyrophilin like 3)
- C1orf116 (chromosome 1 open reading frame 116)
- C9orf152 (chromosome 9 open reading frame 152)
- CAB39L (calcium binding protein 39 like)
- CANT1 (calcium activated nucleotidase 1)
- CASP7 (caspase 7)
- CASZ1 (castor zinc finger 1)
- CCDC186 (coiled-coil domain containing 186)
- CDH17 (cadherin 17)
- CDX1 (caudal type homeobox 1)
- CDX2 (caudal type homeobox 2)
- CMPK1 (cytidine/uridine monophosphate kinase 1)
- COG3 (component of oligomeric golgi complex 3)
- CORO2A (coronin 2A)
- CPNE4 (copine 4)
- CRACR2A (calcium release activated channel regulator 2A)
- DDI2 (DDI proteasomal shuttling factor 2)
- DOP1B (DOP1 leucine zipper like protein B)
- EHF (ETS homologous factor)
- ENTPD5 (ectonucleoside triphosphate diphosphohydrolase 5)
- EPB41L4B (erythrocyte membrane protein band 4.1 like 4B)
- EPS8L3 (EPS8 signaling adaptor L3)
- ERICH6B (glutamate rich 6B)
- FAAH (fatty acid amide hydrolase)
- FAM3D (FAM3 metabolism regulating signaling molecule D)
- FOXA1 (forkhead box A1)
- FOXP1 (forkhead box P1)
- GALNT7 (polypeptide N-acetylgalactosaminyltransferase 7)
- GCC2 (GRIP and coiled-coil domain containing 2)
- GFPT1 (glutamine--fructose-6-phosphate transaminase 1)
- GK5 (glycerol kinase 5)
- GPA33 (glycoprotein A33)
- GPR160 (G protein-coupled receptor 160)
- GRHL2 (grainyhead like transcription factor 2)
- HOXA13 (homeobox A13)
- HOXB13 (homeobox B13)
- KLF3 (KLF transcription factor 3)
- KLK3 (kallikrein related peptidase 3)
- LMO7 (LIM domain 7)
- LNX2 (ligand of numb-protein X 2)
- MAP7 (microtubule associated protein 7)
- MYO1A (myosin IA)
- MYO5C (myosin VC)
- NAAA (N-acylethanolamine acid amidase)
- NAALADL2 (N-acetylated alpha-linked acidic dipeptidase like 2)
- NKX3-1 (NK3 homeobox 1)
- OTULINL (OTU deubiquitinase with linear linkage specificity like)
- PDCD6IP (programmed cell death 6 interacting protein)
- PIP5K1B (phosphatidylinositol-4-phosphate 5-kinase type 1 beta)
- PLPP6 (phospholipid phosphatase 6)
- PPP3CA (protein phosphatase 3 catalytic subunit alpha)
- PRR15L (proline rich 15 like)
- RALGAPA2 (Ral GTPase activating protein catalytic subunit alpha 2)
- RASEF (RAS and EF-hand domain containing)
- RTKN2 (rhotekin 2)
- SERINC5 (serine incorporator 5)
- SH3RF1 (SH3 domain containing ring finger 1)
- SHROOM3 (shroom family member 3)
- SLC30A4 (solute carrier family 30 member 4)
- SLC35A1 (solute carrier family 35 member A1)
- SLC35A3 (solute carrier family 35 member A3)
- SLC37A1 (solute carrier family 37 member 1)
- SLC44A4 (solute carrier family 44 member 4)
- SLC45A3 (solute carrier family 45 member 3)
- SLC6A4 (solute carrier family 6 member 4)
- SLC9A2 (solute carrier family 9 member A2)
- SMIM31 (small integral membrane protein 31)
- SPDEF (SAM pointed domain containing ETS transcription factor)
- STEAP2 (STEAP2 metalloreductase)
- STX19 (syntaxin 19)
- STYK1 (STY kinase 1)
- TESK2 (testis associated actin remodelling kinase 2)
- TM9SF3 (transmembrane 9 superfamily member 3)
- TMC5 (transmembrane channel like 5)
- TMEM125 (transmembrane protein 125)
- TMEM168 (transmembrane protein 168)
- TMEM238L (transmembrane protein 238 like)
- TMEM45B (transmembrane protein 45B)
- TMEM63A (transmembrane protein 63A)
- TMEM87B (transmembrane protein 87B)
- TMPRSS2 (transmembrane serine protease 2)
- TRPM4 (transient receptor potential cation channel subfamily M member 4)
- TSPAN1 (tetraspanin 1)
- TTC6 (tetratricopeptide repeat domain 6)
- TUT7 (terminal uridylyl transferase 7)
- UNC13B (unc-13 homolog B)
- VIPR1 (vasoactive intestinal peptide receptor 1)
- ZNF350 (zinc finger protein 350)
- ZNF613 (zinc finger protein 613)
- ZNF761 (zinc finger protein 761)
- ZNF816-ZNF321P (ZNF816-ZNF321P readthrough)

Set: VIPR1-AS1
